# GO0031960 response to corticosteroid stimulus

Organism: Rattus norvegicus
Source: miEAA, miRWalk GO mature

microRNAs (3):
rno-miR-133a-3p, rno-miR-29b-3p, rno-miR-34a-5p
